# GOCC_AUTOPHAGOSOME_MEMBRANE

Organism: Homo sapiens
Source: MSigDB 2026.2.Hs, GO cellular component

autophagosome membrane

Members (65):
- ATG12 (autophagy related 12)
- ATG14 (autophagy related 14)
- ATG16L1 (autophagy related 16 like 1)
- ATG4B (autophagy related 4B cysteine peptidase)
- ATP13A2 (ATPase cation transporting 13A2)
- ATP6AP2 (ATPase H+ transporting accessory protein 2)
- CALCOCO2 (calcium binding and coiled-coil domain 2)
- CHMP1A (charged multivesicular body protein 1A)
- CHMP1B (charged multivesicular body protein 1B)
- CHMP2A (charged multivesicular body protein 2A)
- CHMP2B (charged multivesicular body protein 2B)
- CHMP3 (charged multivesicular body protein 3)
- CHMP4A (charged multivesicular body protein 4A)
- CHMP4B (charged multivesicular body protein 4B)
- CHMP4BP1 (charged multivesicular body protein 4B pseudogene 1)
- CHMP4C (charged multivesicular body protein 4C)
- CHMP5 (charged multivesicular body protein 5)
- CHMP6 (charged multivesicular body protein 6)
- CHMP7 (charged multivesicular body protein 7)
- ENTPD4 (ectonucleoside triphosphate diphosphohydrolase 4)
- GABARAP (GABA type A receptor-associated protein)
- GABARAPL1 (GABA type A receptor associated protein like 1)
- GABARAPL2 (GABA type A receptor associated protein like 2)
- GABARAPL3 (GABA type A receptor associated protein like 3 (pseudogene))
- HAVCR1 (hepatitis A virus cellular receptor 1)
- IRGM (immunity related GTPase M)
- JMY (junction mediating and regulatory protein, p53 cofactor)
- LAMP1 (lysosome associated membrane protein 1)
- LAMP2 (lysosome associated membrane protein 2)
- MAP1LC3A (microtubule associated protein 1 light chain 3 alpha)
- MAP1LC3B (microtubule associated protein 1 light chain 3 beta)
- MAP1LC3B2 (microtubule associated protein 1 light chain 3 beta 2)
- MAP1LC3C (microtubule associated protein 1 light chain 3 gamma)
- MCOLN3 (mucolipin TRP cation channel 3)
- PRKD1 (protein kinase D1)
- RAB24 (RAB24, member RAS oncogene family)
- RAB2A (RAB2A, member RAS oncogene family)
- RAB2B (RAB2B, member RAS oncogene family)
- RAB30 (RAB30, member RAS oncogene family)
- RAB39B (RAB39B, member RAS oncogene family)
- RAB7A (RAB7A, member RAS oncogene family)
- RB1CC1 (RB1 inducible coiled-coil 1)
- RUBCNL (rubicon like autophagy enhancer)
- SEC22B (SEC22 homolog B, vesicle trafficking protein)
- SH3GLB1 (SH3 domain containing GRB2 like, endophilin B1)
- SNAP29 (synaptosome associated protein 29)
- SNAP47 (synaptosome associated protein 47)
- STING1 (stimulator of interferon response cGAMP interactor 1)
- STX17 (syntaxin 17)
- STX4 (syntaxin 4)
- TECPR1 (tectonin beta-propeller repeat containing 1)
- TEX264 (testis expressed 264, ER-phagy receptor)
- TM9SF1 (transmembrane 9 superfamily member 1)
- TMEM150B (transmembrane protein 150B)
- TMEM74 (transmembrane protein 74)
- ULK1 (unc-51 like autophagy activating kinase 1)
- UVRAG (UV radiation resistance associated)
- VAMP7 (vesicle associated membrane protein 7)
- VAMP8 (vesicle associated membrane protein 8)
- VMP1 (vacuole membrane protein 1)
- WDFY3 (WD repeat and FYVE domain containing 3)
- WDR81 (WD repeat domain 81)
- WIPI1 (WD repeat domain, phosphoinositide interacting 1)
- WIPI2 (WD repeat domain, phosphoinositide interacting 2)
- YKT6 (YKT6 vesicular SNARE protein)

Exact source: GO:0000421
